Organism: Homo sapiens
Source: Probes & Drugs

Targets (22):
- CYP3A4 (cytochrome P450 family 3 subfamily A member 4): cellular pActivity 6.05
- DRD3 (dopamine receptor D3): cellular pActivity 5.44
- PDE4D (phosphodiesterase 4D): biochemical pActivity 4.92
- TBXAS1 (thromboxane A synthase 1): cellular pActivity 5.77
- ADORA3 (adenosine A3 receptor): biochemical pActivity 4.82; cellular pActivity 5.52
- NR1I2 (nuclear receptor subfamily 1 group I member 2): biochemical pActivity 5.91
- CYP2C19 (cytochrome P450 family 2 subfamily C member 19): cellular pActivity 5.7
- CACNB2 (calcium voltage-gated channel auxiliary subunit beta 2): antagonist
- CACNB3 (calcium voltage-gated channel auxiliary subunit beta 3): antagonist
- CACNA1F (calcium voltage-gated channel subunit alpha1 F): blocker; drug target
- CACNA1A (calcium voltage-gated channel subunit alpha1 A): antagonist
- CACNA1S (calcium voltage-gated channel subunit alpha1 S): blocker; drug target
- CYP2C9 (cytochrome P450 family 2 subfamily C member 9): cellular pActivity 5.7
- AR (androgen receptor): biochemical pActivity 5.5
- CACNA1C (calcium voltage-gated channel subunit alpha1 C): biochemical pActivity 6.5
- OPRK1 (opioid receptor kappa 1): biochemical pActivity 5.07
- PGR (progesterone receptor): biochemical pActivity 4.54
- KCNH2 (potassium voltage-gated channel subfamily H member 2): biochemical pActivity 4.75
- SLC6A2 (solute carrier family 6 member 2): cellular pActivity 5.24
- CACNB4 (calcium voltage-gated channel auxiliary subunit beta 4): antagonist
- CACNA1D (calcium voltage-gated channel subunit alpha1 D): blocker; drug target
- CACNB1 (calcium voltage-gated channel auxiliary subunit beta 1): antagonist

Compound: LACIDIPINE
